Organism: Mus musculus
Source: miEAA, GO Annotations indirect mature

microRNAs (16):
mmu-miR-1187 mmu-miR-1198-5p mmu-miR-297a-5p mmu-miR-297b-5p mmu-miR-297c-5p mmu-miR-324-3p mmu-miR-340-5p mmu-miR-425-5p mmu-miR-466a-5p mmu-miR-466d-5p mmu-miR-466e-5p mmu-miR-466i-5p mmu-miR-466k mmu-miR-466l-5p mmu-miR-466p-5p mmu-miR-511-3p

microRNA set: L27 domain binding (GO:0097016)
